iModulon: Biotin iModulon
Species: Escherichia coli K-12 MG1655
Database: iModulonDB, dataset precise1k
Regulator: BirA
Function: Biotin biosynthesis
Category: Uncharacterized
Overlap with the known regulon: precision 62%, recall 100%
Method: independent component analysis of an RNA expression compendium
Expression variance explained: 0.33%

Member genes:
- bioA (b0774): adenosylmethionine-8-amino-7-oxononanoate aminotransferase [Coenzyme transport and metabolism]
- bioB (b0775): biotin synthase [Coenzyme transport and metabolism]
- bioF (b0776): 8-amino-7-oxononanoate synthase [Coenzyme transport and metabolism]
- bioC (b0777): malonyl-acyl carrier protein methyltransferase [Coenzyme transport and metabolism]
- bioD (b0778): dethiobiotin synthetase [Coenzyme transport and metabolism]
- ynfM (b1596): putative transporter YnfM [Amino acid transport and metabolism]
- bioP (b3827): biotin transporter [Amino acid transport and metabolism]
- malE (b4034): maltose ABC transporter periplasmic binding protein [Inorganic ion transport and metabolism]
